Set: premature ovarian failure
Species: Homo sapiens
Database: Harmonizome dataset GWASdb SNP-Phenotype Associations
Description: An ovarian disease where ovaries do not produce estrogen despite high levels of circulating gonadotropins in women under 40. (Human Disease Ontology, DOID_5426)
Link: http://jjwanglab.org/gwasdb/gwasdb2/gwasdb2/go_trait/HP:0008209
Set type: phenotype
Association: gene-phenotype associations by manual GWAS curation
Measurement: genetic association by data aggregation from genome-wide association and other genetic association studies

Genes (101):
ADAMTS19, MCC, PLXDC2, DCP2, SCARA5, NEK11, PUM2, PERP, KIAA1217, ZNF831, CSMD1, SRGAP3, FNDC3B, CDH4, EPHA4, PAK5, NEDD4L, VCL, APBA1, NPAP1, SLC14A2, GNAO1, CADM2, KCNH1, SACS,
HEG1, NUP98, SLC9A9, MAPK14, WDR26, DOCK1, LRP1B, NIN, AQP9, ARHGEF17, BAHCC1, HUNK, NTRK2, PRKG1, SPAG17, PVT1, PTCRA, PDGFD, CACHD1, CSMD2, GRID2, PARD3B, DAG1, ATP8A2, MR1,
SASH1, IGF2R, NCKAP5, FRYL, NELL2, ADAMTS12, SLC44A3, PAX8, CACNG3, HELQ, BTBD9, RUBCNL, ATP8B4, SERPINB9, LOXHD1, TUBA8, DOCK2, NLGN1, MAP3K6, ZDHHC14, CYYR1, SEMA6D, DROSHA, OR51B5, TPRG1,
ESPNL, INTS9, CAMK2A, WWOX, SERPINI1, CYP2B6, MYOM2, BDNF-AS, DNHD1, KCNMB4, PTPRT, ALDH1B1, MGC27382, MST1, THSD4, PKD1L1, FRMD4A, TNFRSF10B, GPR158, DISC1, UAP1, MYO5C, C5orf22, SCFD2, TBX15,
TMEM164
